Organism: Rattus norvegicus
Source: PathWhiz, Enrichment Map gene sets
Note: members projected from human orthologs

Genes (34):
Ada, Adcy2, Adsl, Adss2, Ampd1, Aprt, Atad1, Atic, Dguok, Entpd5, Entpd8, Gart, Gda, Gmpr, Gmps, Gucy1a2, Gucy1b1, Guk1, Hprt1, Impdh1, Itpa, Nme6, Nudt2, Nudt5, Paics,
Pde10a, Pde4d, Pfas, Pnp, Ppat, Prps1l1, Rrm2, Txn1, Xdh

Pathway: Purine Metabolism
Identifier: PW000052
